Transcription factor: SMYD3 (SET and MYND domain containing 3)
Species: Homo sapiens
Database: ChEA3 tissue library, upper GI
Content: genes co-expressed with the factor in samples of this tissue

Co-expressed genes (300):
SOST, TWIST2, SPAG4, RP11-591L14.1, NRIP3, EFNB3, DUSP8, ATAD2B, AC079807.3, ZNF618, COPS2, RP11-62E14.2, VWDE, IL17RD, ZNF222, ILDR2, MVB12A, RP11-118B18.3, RP11-757C15.4, RP11-477G18.1, NOL8, HNRNPA3P11, RP3-423B22.5, GPS2P2, TMEM134,
RP11-8J23.1, C1GALT1P1, FTLP14, ENPP7P10, RPS12P27, CHST13, RP11-156G14.6, KIF2A, CYCSP4, PRR5-ARHGAP8, ZNF625, RPUSD2, ELOVL4, LDHAP5, FLRT3, PSORS1C1, LTO1P1, ZFR2, FTH1P10, HTR5BP, GARIN5A, RHOH, PPP1R9A, KAAG1, MAPK10,
HSPA1A, SPDYE17, SLAIN1, IER5, GAS1, KLF2P1, LA16C-306E5.1, FTH1P23, KRT8P51, RPL37P3, RPS4XP11, REPS1, RNF212, SOCS6, RP1-95L4.3, SNX7, RP1-182O16.1, C16orf89, METTL15, MSX2, STK25, LARP4P, RP13-650G11.1, RP11-814E24.3, IL17B,
AP006285.1, AP006285.2, ROR1, RPL23AP73, RP11-483K5.2, FTH1P3, EIF3E, HAVCR1, SLC14A2, PTMAP8, RP11-331G2.6, NR0B2, KYAT3, COL24A1, RP11-67P15.1, RPSAP37, ZBTB10, RP4-657E11.10, AP001052.1, AP000866.1, ACTG1P9, CECR2, SEMA6C, CELP, GCM2,
DNAH17, RP1-13D10.3, RNF44, RGS7BP, FOS, PES1P2, GPC4, AC241377.1, RP11-613F7.1, KLHL31, HYPK, RPS2P52, LUC7L, RP11-561N12.6, GTF2H2B, CCDC188, TIAM2, LONRF2, RP11-417L14.1, ZNF789, RP5-1120P11.4, RPS18P9, RP11-543P15.1, RUNDC1, RAB28P2,
RAB28P3, HMGB1P41, RBM10, UBE2NL, C10orf71, BCL2L15, SYF2, MAP10, DBNDD1, CTC-479C5.12, OSR1, PEX39, ASPRV1, GDF6, SRI, DUSP8P5, PCDHGA3, HMGB1P8, HNRNPD, SLC6A5, TMEM170A, DNLZ, DNM3, PRICKLE1, AGPAT5,
CLTRN, SHPK, ALDOAP1, RPS12, ZNF502, FBXO5, ZNF449, PHF21A, PBX3, IPO8P1, TMEM92, RP11-401L13.4, YBEY, TMEM50A, GARRE1, RHCE, RPL36, SUCLG2P4, CNTN6, ZNF549, CYP2C19, RPS15A, SAMD7, TMEM213, THNSL1,
C1orf53, CASP14, ACOX3, RP11-428G5.7, TTC38, NBPF8, ESD, POLR2E, ZNF738, ZNF207, ARL14, CHD6, RGS4, NXNL2, RPL21P75, TSPAN18, ANKRD23, IL18BP, REEP1, FBXW12, ZCCHC8, MST1P2, ZNF559-ZNF177, BMP3, CTD-2410N18.1,
RPL34P21, SPINK1, CNGA3, TMEM141, UQCC2, CDK5, AC004967.7, RP11-366M4.1, TBCCD1, MCC, CTC-543D15.1, TIGD4, DHRS2, RP11-457M11.6, HILPDA, CMB9-22P13.1, GATA6, GATAD2B, GALNTL5, TMEM35A, OR7E109P, CYP27C1, CPAMD8, GUSBP5, EMSY,
RP11-745A24.1, TIMCC, ARHGAP24, TIMM9P2, NDUFA11, BEX5, RPS9, ZNF300, ATE1OSP, CTC-359D24.3, WDR97, AL513523.1, AL513523.2, AC018463.5, TVP23CP1, NXT1P1, THSD7A, TRMT13, GMNN, DDO, H2BW2, SKAP1, CHCHD5, ATP5PO, RCCD1,
CCDC9, TCF7L2, HNRNPA1P5, SMDT1, MYRFL, NDUFB4P1, RPL9P31, RPSAP18, ZNF467, CDH10, OCIAD2, ZNF883, CBX4, KRTAP5-4, RPL39, TSBP1, MYL12BP2, CTD-3066C23.1, HMGN1, MYCBPAP, RADIL, MFSD1P1, HS3ST5, TOX3, RPA4,
IHH, SLC25A39P1, DNAJC5G, NFYC, PMS2P3, RP11-112N19.2, RP11-459A10.1, BBX, CMC1, SLC22A17, CLTA, FAN1, PGGT1B, RPL32P34, SLIT2, KBTBD7, WSB1, RPUSD3, IFT88, ZNF214, RP11-452N17.1, AC026271.5, RP11-118F2.2, FBXL12, SLC22A16
